microRNA set: GO0034380 high density lipoprotein particle assembly
Species: Mus musculus
Database: miEAA, miRWalk GO mature

microRNAs (9):
- mmu-miR-17-5p
- mmu-miR-223-3p
- mmu-miR-26a-5p
- mmu-miR-301b-3p
- mmu-miR-33-5p
- mmu-miR-340-5p
- mmu-miR-425-5p
- mmu-miR-758-3p
- mmu-miR-9-5p
